# tretinoin

Organism: Homo sapiens
Source: Probes & Drugs

Targets (53):
- ADORA3 (adenosine A3 receptor): biochemical pActivity 5.09; cellular pActivity 5.4
- ADRA1A (adrenoceptor alpha 1A): cellular pActivity 4.69
- ALDH1A1 (aldehyde dehydrogenase 1 family member A1): substrate; biochemical pActivity 4.58
- ALDH1A2 (aldehyde dehydrogenase 1 family member A2): substrate
- APP (amyloid beta precursor protein): biochemical pActivity 6.75
- AR (androgen receptor): biochemical pActivity 5.04
- BLM (BLM RecQ like helicase): biochemical pActivity 7.65
- CHRM1 (cholinergic receptor muscarinic 1): cellular pActivity 4.83
- CRABP1 (cellular retinoic acid binding protein 1): binding agent; biochemical pActivity 6.43
- CRABP2 (cellular retinoic acid binding protein 2): biochemical pActivity 8.7
- CYP3A4 (cytochrome P450 family 3 subfamily A member 4): biochemical pActivity 4.4
- DRD3 (dopamine receptor D3): biochemical pActivity 4.65
- FFP: biochemical pActivity 4.1
- FTL (ferritin light chain): biochemical pActivity 4.55
- GMNN (geminin DNA replication inhibitor): biochemical pActivity 4.45
- GROL: biochemical pActivity 4.92
- GROS: biochemical pActivity 4.92
- HIF1A (hypoxia inducible factor 1 subunit alpha): biochemical pActivity 6.6
- HSPD1 (heat shock protein family D (Hsp60) member 1): biochemical pActivity 5.28
- HSPE1 (heat shock protein family E (Hsp10) member 1): biochemical pActivity 5.28
- HTR2B (5-hydroxytryptamine receptor 2B): cellular pActivity 6.54
- IDO2 (indoleamine 2,3-dioxygenase 2): cellular pActivity 4.54
- KDM4E (lysine demethylase 4E): biochemical pActivity 4.55
- KMT2A (lysine methyltransferase 2A): biochemical pActivity 4.4
- LCN1 (lipocalin 1): binding agent
- MAPK1 (mitogen-activated protein kinase 1): biochemical pActivity 6.24
- MAPT (microtubule associated protein tau): biochemical pActivity 4.57
- MEN1 (menin 1): biochemical pActivity 4.4
- NR2C2 (nuclear receptor subfamily 2 group C member 2): agonist; biochemical pActivity 4.62
- NR2E1 (nuclear receptor subfamily 2 group E member 1): agonist; biochemical pActivity 5.74
- OBP2A (odorant binding protein 2A): binding agent
- PDE4A (phosphodiesterase 4A): biochemical pActivity 5.89
- PGR (progesterone receptor): biochemical pActivity 5.37
- PIN1 (peptidylprolyl cis/trans isomerase, NIMA-interacting 1): biochemical pActivity 6.1
- PPARD (peroxisome proliferator activated receptor delta): agonist; biochemical pActivity 7.8
- PTGS1 (prostaglandin-endoperoxide synthase 1): biochemical pActivity 5.11
- RARA (retinoic acid receptor alpha): agonist; biochemical pActivity 9.4; cellular pActivity 7.77
- RARB (retinoic acid receptor beta): agonist; biochemical pActivity 9.4; cellular pActivity 7.36
- RARG (retinoic acid receptor gamma): agonist; biochemical pActivity 9.6; cellular pActivity 7.96
- RARRES1 (retinoic acid receptor responder 1): agonist
- RBP4 (retinol binding protein 4): binding agent
- RECQL (RecQ like helicase): biochemical pActivity 4.4
- RORA (RAR related orphan receptor A): biochemical pActivity 6.7
- RORB (RAR related orphan receptor B): agonist, antagonist; biochemical pActivity 8.18
- RORC (RAR related orphan receptor C): biochemical pActivity 6.7; cellular pActivity 4.75
- RXRA (retinoid X receptor alpha): agonist; biochemical pActivity 6.47; cellular pActivity 5.99
- RXRB (retinoid X receptor beta): agonist; biochemical pActivity 6.66; cellular pActivity 5.86
- RXRG (retinoid X receptor gamma): agonist; biochemical pActivity 6.51; cellular pActivity 5.94
- SLC6A2 (solute carrier family 6 member 2): biochemical pActivity 4.98
- SNCA (synuclein alpha): biochemical pActivity 5.52
- TBXA2R (thromboxane A2 receptor): cellular pActivity 4.84
- TGR: biochemical pActivity 4.45
- TST (thiosulfate sulfurtransferase): biochemical pActivity 4.04
